Phenotype: normal transposon gene mRNA level
Species: Schizosaccharomyces pombe
Database: PomBase single-locus phenotype annotations
Description: A cell phenotype observed in the vegetative growth phase of the life cycle in which the amount of messenger RNA derived from transposon-encoded genes measured in a cell is normal (i.e. indistinguishable from wild type).
Identifier: FYPO:0003772
Synonyms: normal level of transposon gene mRNA; normal transposon gene mRNA level during vegetative growth; normal transposon gene RNA level; normal transposon gene transcript level
Parent terms: is a normal RNA level during vegetative growth

Genes whose perturbation gives this phenotype (1):
- pst1 (Clr6 I prime and Rpd3L histone deacetylase complex subunit Pst1): pst1-1 (partial_amino_acid_deletion, Not assayed or wild type, transcript expression level) PMID:10022921
